# Cystinosis

Organism: Homo sapiens
Source: Enrichr library Jensen DISEASES
Set type: genes associated with a disease
Resource: http://diseases.jensenlab.org/

Genes (16):
MPDU1 LRP2 UBIAD1 VNN3P ALDOB SHPK LCAT VNN2 SLC66A1 SLC34A1 CUBN DAZAP1 VNN1 GSX1 GTF3C1 RRAGC
